Organism: Homo sapiens
Source: Enrichr library ARCHS4 IDG Coexp
Set type: genes whose expression correlates most with the named gene across public RNA-seq samples
Resource: http://amp.pharm.mssm.edu/archs4

Genes (299):
ADGRV1, GRIN2B, NRXN3, KCNIP1, ENO2, SYN3, RIMKLB, GABRG2, AJAP1, DPP6, RTN1, GPM6B, RFX4, STOX2, ASTN1, BSN, ABI2, TRIM2, FRMPD4, TUBA1A, PEX5L, SYT1, JPH4, DOK5, PTPN5,
NDRG4, SCN8A, CTNNA2, GABRA2, GAD1, CAMSAP2, ZNF154, SLC4A10, RPH3A, DOCK3, KCNC2, SCN3A, SERINC1, PTN, LRRTM4, OPCML, KIF1A, KIF5C, SGIP1, PJA2, ARHGEF9, NAP1L3, SEMA6D, LMO3, CORO2B,
CLIP3, TSPAN7, MRTFB, NLGN3, SHC3, KIAA1549L, CDH8, SRGAP3, PSD3, GRIK2, RTN3, CDK5R1, SV2A, FABP7, PPP2R2B, MAGED4B, LONRF2, KCNA2, CALM1, B3GAT1, SPARCL1, FXYD6, GABBR1, TMEM59L, ANK2,
TTC3, SYBU, PCDHGC5, RP3-403A15.5, LRRC7, SCD5, CLVS2, GRIN2A, ABAT, ST8SIA3, PEG3, MEGF10, WSB1, MYT1L, NOVA1, KIFAP3, ATRNL1, SEZ6L, CACNG3, TTYH1, GABBR2, PTPRD, GRM3, C11orf87, DLG2,
GRM7, KCTD16, ARHGAP21, AKAP6, PLPPR5, PAK3, KIDINS220, KALRN, NTRK2, CTNND2, CADM2, MPPED2, SLITRK1, RP11-534L20.4, NDFIP1, NMNAT2, TUBB2A, VSNL1, LRP1B, HPCAL4, DNAJC6, GUCY1A2, PNMA2, KIF3C, QKI,
NRG3, FAM131B, SNAP25, CSRNP3, DPP10, SNAP91, ATP2B2, FAM171B, NCAM2, ZNF536, TMOD2, FNBP1P1, MYEF2, GABRA1, KCND3, NAPB, KLC1, FEZ1, NBEA, ARNT2, MAGI1, KCNQ2, SPAG9, KCND2, KIF21A,
MAGI2, SCN3B, ATP6V0A1, SV2B, RUFY3, PNMA8A, ANKRD46, PCDH9, CHN1, GRIK3, FNBP1L, FUT9, RGS7BP, DPYSL2, RALGPS1, KHDRBS2, SLC24A2, PHACTR3, DGKI, AK5, NPAS3, NTM, SLC1A2, DLGAP1, ZNF365,
ADAM22, WDR17, DGKB, UNC13A, NLGN1, RAB6B, PHYHIPL, GRIA2, NREP, NRCAM, SCHIP1, RBFOX1, ENC1, STXBP1, WDR47, MLLT11, ATP1B2, PCDH10, UNC80, PTPRZ1, GABRG1, ANK3, KIF3A, BMERB1, GSTA4,
ELMOD1, SLITRK2, DCLK1, ATP2B3, SYT16, SYN2, CNKSR2, GRIK1, KIF5A, HECTD2, ADGRL3, FAXC, TTLL7, NCAM1, KIF1B, SLC1A3, CDKL5, CEP170, CNTN1, NCAN, GNG2, MAPK10, PGM2L1, FRRS1L, CLASP2,
NUDT3, STXBP5L, KCNH1, MAPT, CSMD1, SLC6A1, NSG2, ADCY1, SLITRK3, ATP9A, MYO5A, DNM3, KCNA1, SLC35F1, PLCB1, ARHGAP32, SETBP1, AKAP11, CCDC88A, GRIA1, GARNL3, TRIM36, GRIA4, ANKS1B, SCN2A,
KCNQ3, NTRK3, NALCN, FAT3, DCLK2, PREPL, SNTG1, RAPGEF5, APC, CDR1, GRIA3, GDAP1, TRIM9, GNAO1, CACNB4, PLPPR4, SYT11, SLC12A5, MAP1A, SULT4A1, SCN1A, PCLO, DTNA, SPP2, CACNA1E,
FZD3, ATCAY, GRM5, CHL1, LSAMP, ROBO1, ATP8A2, GABRA4, REEP1, ATL1, SEPTIN3, GPR158, UCHL1, LRFN5, CRMP1, WASF3, PPFIA2, RAB3A, TUBB2B, TMEM178B, APBA1, DPYSL5, PTPRT, DNER

Gene set: ADGRB3 IDG GPCR ARCHS4 coexpression
